Pan-Collecting duct-intercalated cell, Kidney
Homo sapiens, CellMarker 2.0

Papers: How Many Cell Types Are in the Kidney and What Do They Do. Annual review of physiology 2021 (PMID 34843404)
Tissue: Kidney
Condition: normal

Marker genes (6):
- ATP6V0D2 (ATPase H+ transporting V0 subunit d2): review (PMID 34843404)
- ATP6V1B1 (ATPase H+ transporting V1 subunit B1): review (PMID 34843404)
- ATP6V1G3 (ATPase H+ transporting V1 subunit G3): review (PMID 34843404)
- Foxi: review (PMID 34843404)
- INSR (insulin receptor): review (PMID 34843404)
- Tcfcp2l1: review (PMID 34843404)
